# CDC5L (cell division cycle 5 like)

Organism: Homo sapiens
Source: ChEA3 tissue library, cervix
Content: genes co-expressed with the factor in samples of this tissue

Co-expressed genes (300):
FTH1P2, TMC1, C10orf67, HMGB1P39, RPSAP46, NAP1L1P1, SLC19A3, CCDC144NL, LMOD3, SLC36A2, EPHA10, NOTO, RPL21P122, KCNH6, ZNF492, CCDC27, AIRIM, MYOG, MTHFD2P1, GNRHR2, NBEAP1, PPP1R14BP2, RP11-553P9.1, RP11-457M11.6, EXD1,
SLC30A8, TLR7, PCSK2, PPIAP13, KRT18P51, CYCSP35, HNRNPA1P43, EIF1AY, KRT8P24, RAC1P4, RP1-140J1.4, RP11-262D11.2, RBMXP2, OR7E21P, SYT5, SNX18P14, AC126365.1, FCGR2A, CH17-125A10.1, ZIC4, MYH4, KNG1, HNRNPABP1, ZFP2, ATP12A,
SPTSSB, ZNF439, CCDC60, MCHR2, MYH13, FAM197Y2, LRRC37A5P, AC068044.1, KRTAP5-4, RP11-417N10.5, UGT2A1, HAVCR1, RPL12P42, CELP, OLA1P2, SKA2P1, RP4-701O16.5, SLC39A5, BHMT, PMCHL2, GDF5-AS1, LRRC43, ABCC13, ZDHHC15, EEF1A1P5,
TAF8, CTD-2349B8.1, RP11-805F19.4, SNX18P12, DCUN1D3, ZNF101, NPM1P27, NOXO1, IFT22, TBXA2R, INSL3, HNRNPA1P40, LRMDA, LGALS14, RPS11P6, DSCAM, COL9A1, DMGDH, RP11-756P10.3, KRT8P11, MPP4, GLYATL2, RP11-231P20.6, COX18, TMC5,
TIPE3, RNASEH2B, SV2B, RP11-648O15.1, GOLGA2P9, CRCP, SUCLG2P4, C6orf141, TEKT3, RP4-673D20.3, PCDHB1, DYNC2LI1, TTLL10, RASL10A, GFRAL, KRT8P18, GRAMD4P3, RGS11, SUN3, PRORY, LAMB4, HNRNPA1L3, ZNF432, PDE1B, TUBA5P,
NRROS, WFDC11, BDKRB1, ZNF70, FAM180A, RP11-302B13.1, AC098614.2, CLN8, ZNF99, NRL, KIAA1210, IQCN, GNGT1, SNX29P2, ZNF726, AS3MT, PPM1D, AC138517.6, PCP4, KANK3, GP2, GFRA1, BCDIN3D, P2RX2, CTC-429P9.4,
HERC2P5, PCDHB16, HERC2P8, NPAP1P2, AC136289.1, HINT3, PADI4, GUSBP5, CHRNB4, AC145141.1, ILKAP, RAMP3, FREM2, TIMM50, COL28A1, GTF2IRD2P1, PCDH11X, RNF223, AL354828.1, RELN, LGI1, SERTAD3, ILDR1, RAB36, SSTR2,
RP11-153M7.3, RP11-74M13.4, SNHG32, C19orf48P, TSPAN19, MYL10, RP11-229P13.2, AC027612.3, PTPN7, TFF1, PLA2G4D, LRRC25, CLCN3P1, LRRTM4, POLN, SVIP, RABEPK, LANCL2, OTUD6A, RP11-542C16.2, SHANK2, AC092933.4, NSG1, SHH, TMEM86A,
SLC14A1, ZNF677, CTB-50L17.14, CEP112, SIAE, C17orf67, TRIM69, ZNF540, AP006285.1, AP006285.2, HES7, NLGN4Y, AL354828.2, ZIM3, SLC23A3, FAM161A, GPR4, ZNF461, ZNF829, LLNLF-173C4.1, C1orf50, RPLP0P2, WDR93, RP13-198D9.4, RP11-473P24.2,
HNRNPA1P54, MIA2, CA5A, RP3-499B10.3, ZNF875, ZNF487, FMR1, FSD1, DCC, RP11-58E21.1, NKAP, PGBD4, STEEP1, DEPDC4, RSPH3, MIR1915HG, SENP2, CRB3, FAABTP, CLUL1, CYP2B6, TAPBPL, USP9Y, DMC1, AC004076.7,
SMIM22, TMEM67, MAP4K1, XXBAC-BCX105G6.12, BCAS1, AC000089.3, CRX, ZNF114, ZBTB8B, CTB-134H23.3, PNLIPP1, LYRM4, C2, AC006486.9, CTD-2192J16.17, KCNA7, ZNF20, OPA3, SEPTIN14, VSIG1, B3GALT1, HMGN2P3, RPS20P22, CPAMD8, FAM178B,
RIMKLA, CTC-559E9.6, MBD5, FGF18, AC074019.2, COX6B1P7, RP1-223D17.1, RP11-745I13.1, CIART, RP11-813B8.1, ATP5MFP3, CTD-2269E23.4, FMO11P, RP11-703P11.1, BOD1P2, BSPH1, CTD-2355J17.2, CTD-2535P7.2, FTLP4, MTCO2P23, MTND1P29, OR4A12P, OR4A16, OR4C46, OR4X7P
